Organism: Rattus norvegicus
Source: Alliance of Genome Resources disease annotations
Evidence codes: IEA electronic annotation

Associated genes (1):
- Mpdz (multiple PDZ domain crumbs cell polarity complex component): implicated via orthology, IEA based on MPDZ (Hsa)

Disease: congenital hydrocephalus 2
A congenital hydrocephalus that has material basis in homozygous mutation in the MPDZ gene on chromosome 9p23.
Identifier: DOID:0070683
Synonyms: Congenital Hydrocephalus 2, with or without Brain or Eye Anomalies; HYC2; HYDROCEPHALUS, CONGENITAL, 2, WITH OR WITHOUT BRAIN OR EYE ANOMALIES; MPDZ-RELATED CONDITION; Nonsyndromic Hydrocephalus, Autosomal Recessive 2
Parent terms: is a autosomal recessive disease; is a congenital hydrocephalus
